Organism: Caenorhabditis elegans
Source: Gene Ontology annotations
Aspect: biological process
Evidence codes: IBA biological aspect of ancestor; IEA electronic annotation; IGI genetic interaction; IMP mutant phenotype; NAS non-traceable author statement

Genes annotated directly (11):
- anc-1: involved in, IBA; IEA
- dnc-1 (Dynactin subunit 1;Dynein associated protein domain-containing protein): involved in, IMP PMID:9778526; IBA
- dnc-2 (putative dynactin subunit 2): involved in, IMP PMID:9778526
- gpr-1 (G-protein regulator 1): involved in, NAS PMID:12730122
- gpr-2 (G-protein regulator 2): involved in, NAS PMID:12730122
- lin-5 (Spindle apparatus protein lin-5): involved in, NAS PMID:12730122
- nud-2 (Protein nud-2): involved in, IGI with bicd-1 PMID:20005871; IMP PMID:20005871
- spe-10 (Palmitoyltransferase spe-10): involved in, IMP PMID:2744235
- unc-116 (Kinesin heavy chain): involved in, IEA
- unc-83: involved in, IMP PMID:11748140; IMP PMID:20005871
- unc-84: involved in, IMP PMID:10375507

Genes annotated directly: involved in, IBA (13):
dhc-1, ifa-1, ifa-3, ifa-4, ifb-1, ifb-2, ifc-1, ifc-2, ifd-1, ifd-2, ifp-1, lmn-1, mua-6

Complexes and other annotated entities (1):
- gpr-1-gpr-2-lin-5 complex: involved in, NAS PMID:12730122

Further genes annotated to more specific terms (14):
bicd-1, cyb-3, zyg-12, samp-1, zen-4, klc-2, F42C5.9, egal-1, arp-1, cyk-1, par-5, lis-1, tac-1, dlc-1

GO term: nuclear migration
The directed movement of the nucleus to a specific location within a cell.
Identifier: GO:0007097
Synonyms: establishment of position of nucleus; nuclear movement; nuclear positioning; nucleus migration; nucleus positioning; positioning of nucleus
Parent terms: is a intracellular transport; is a nucleus localization; is a establishment of organelle localization
Child terms with annotated genes: nuclear migration along microtubule (12); nuclear migration along microfilament (2); pronuclear migration (10)
